Disease: myocarditis
Species: Homo sapiens
Database: Rat Genome Database disease ontology annotations
Description: An extrinsic cardiomyopathy that is characterized as an inflammation of the heart muscle.
Identifier: DOID:820
Synonyms: Carditis; Myocardial Inflammation; Myocarditides
Parent terms: is a cardiomyopathy; is a extrinsic cardiomyopathy
Child terms with annotated genes: neonatal nephrocutaneous inflammatory syndrome (1); neonatal inflammatory skin and bowel disease 1 (1); autoimmune myocarditis (31); acute myocarditis (4); rheumatic myocarditis (4); Viral Myocarditis (27); Eosinophilic Myocarditis (2); Lymphocytic Myocarditis (2)
Evidence codes: EXP inferred from experiment; IAGP association of genotype and phenotype; IEP expression pattern; IMP mutant phenotype; ISO sequence orthology

Genes annotated directly (72):
- ACE (angiotensin I converting enzyme): treatment, ISO PMID:24709159
- ADIPOQ (adiponectin, C1Q and collagen domain containing): ISO PMID:21278397
- ADRB2 (adrenoceptor beta 2): ISO PMID:16908771
- BAG3 (BAG cochaperone 3): IAGP from ClinVar PMID:21353195
- CALCA (calcitonin related polypeptide alpha): ISO PMID:15583078
- CAST (calpastatin): EXP from CTD PMID:34365571
- CCL2 (C-C motif chemokine ligand 2): severity, IEP PMID:11472393
- CCL7 (C-C motif chemokine ligand 7): ISO PMID:21986287
- CD1D (CD1d molecule): susceptibility, ISO PMID:20121405 | treatment, ISO PMID:21050191
- CD27 (CD27 molecule): EXP from CTD PMID:12031769
- CD70 (CD70 molecule): EXP from CTD PMID:12031769
- CIITA (class II major histocompatibility complex transactivator): ISO PMID:15808836
- CMA1 (chymase 1): ISO PMID:14578624
- COL1A1 (collagen type I alpha 1 chain): treatment, ISO PMID:19246678
- COL5A2 (collagen type V alpha 2 chain): IAGP from ClinVar PMID:25741868
- CRP (C-reactive protein): EXP from CTD PMID:20361910
- CTLA4 (cytotoxic T-lymphocyte associated protein 4): ISO PMID:16198253
- CX3CL1 (C-X3-C motif chemokine ligand 1): ISO PMID:16018993
- CXCL10 (C-X-C motif chemokine ligand 10): ISO PMID:15322218
- CXCR3 (C-X-C motif chemokine receptor 3): ISO PMID:15322218
- CYP11B1 (cytochrome P450 family 11 subfamily B member 1): ISO PMID:18154949
- CYP11B2 (cytochrome P450 family 11 subfamily B member 2): ISO PMID:18154949
- DMD (dystrophin): IAGP from ClinVar PMID:16770791; ISO PMID:15917272
- DNM1L (dynamin 1L): EXP from CTD PMID:34365571
- DOT1L (DOT1 like histone lysine methyltransferase): IAGP from ClinVar PMID:37827158
- DSP (desmoplakin): IAGP from ClinVar PMID:20716751; IAGP from ClinVar PMID:25741868
- GJA1 (gap junction protein alpha 1): IEP PMID:12619876
- HAMP (hepcidin antimicrobial peptide): IEP PMID:19615879
- HLA-DQB1 (major histocompatibility complex, class II, DQ beta 1): IAGP PMID:19127454
- ICAM1 (intercellular adhesion molecule 1): IEP PMID:9556870; ISO PMID:22268115
- ICOS (inducible T cell costimulator): ISO PMID:12829180
- IL10 (interleukin 10): ISO PMID:17042978 | treatment, ISO PMID:21333491
- IL17A (interleukin 17A): ISO PMID:18441464
- IL22 (interleukin 22): ISO PMID:16951323
- IL6 (interleukin 6): EXP from CTD PMID:25396421
- IRAK1 (interleukin 1 receptor associated kinase 1): ISO PMID:12860565
- IRF5 (interferon regulatory factor 5): treatment, ISO PMID:31279856
- ITGB2 (integrin subunit beta 2): IEP PMID:9556870
- LCN2 (lipocalin 2): ISO PMID:20057160
- LMNA (lamin A/C): IAGP from ClinVar PMID:24033266
- MIF (macrophage migration inhibitory factor): ISO PMID:15276025 | onset, ISO PMID:15276025
- MMP12 (matrix metallopeptidase 12): ISO PMID:16533694
- MMP2 (matrix metallopeptidase 2): ISO PMID:16533694
- MMP9 (matrix metallopeptidase 9): ISO PMID:16533694
- MYH6 (myosin heavy chain 6): EXP from CTD PMID:31078745
- PDCD1 (programmed cell death 1): ISO PMID:21357717
- PIK3CG (phosphatidylinositol-4,5-bisphosphate 3-kinase catalytic subunit gamma): ISO PMID:20028656
- PRF1 (perforin 1): ISO PMID:21993400
- PTGER4 (prostaglandin E receptor 4): resistance, ISO PMID:21383594
- PTGS2 (prostaglandin-endoperoxide synthase 2): ISO PMID:16107267
- RAF1 (Raf-1 proto-oncogene, serine/threonine kinase): IAGP from ClinVar PMID:17603482
- RIPK1 (receptor interacting serine/threonine kinase 1): IAGP from ClinVar PMID:25741868
- S100A8 (S100 calcium binding protein A8): IMP PMID:19151078
- S100A9 (S100 calcium binding protein A9): IMP PMID:19151078
- SELE (selectin E): ISO PMID:22268115
- SLC22A3 (solute carrier family 22 member 3): EXP from CTD PMID:21641380
- SLC22A4 (solute carrier family 22 member 4): EXP from CTD PMID:21641380
- SLC22A5 (solute carrier family 22 member 5): EXP from CTD PMID:21641380
- SPP1 (secreted phosphoprotein 1): ISO PMID:16679731
- STAT6 (signal transducer and activator of transcription 6): ISO PMID:22134058
- TNF (tumor necrosis factor): EXP from CTD PMID:18627770
- TNFRSF11A (TNF receptor superfamily member 11a): ISO PMID:18417124
- TNFRSF11B (TNF receptor superfamily member 11b): ISO PMID:18417124
- TNFRSF4 (TNF receptor superfamily member 4): EXP from CTD PMID:12031769
- TNFRSF8 (TNF receptor superfamily member 8): EXP from CTD PMID:12031769
- TNFRSF9 (TNF receptor superfamily member 9): EXP from CTD PMID:12031769
- TNFSF11 (TNF superfamily member 11): ISO PMID:18417124
- TNFSF4 (TNF superfamily member 4): EXP from CTD PMID:12031769
- TNFSF8 (TNF superfamily member 8): EXP from CTD PMID:11745696
- TNFSF9 (TNF superfamily member 9): EXP from CTD PMID:11745696
- TNNI3 (troponin I3, cardiac type): IAGP from ClinVar PMID:11735257
- TXN (thioredoxin): IEP PMID:12870673

Shown not to apply (1):
- IL21R (interleukin 21 receptor): no association, ISO PMID:18546146

Further genes annotated to more specific terms (49):
ADAM17, ADAR, AGER, CAMP, CASP3, CASP8, CASP9, CAV1, CAV2, CD274, CD28, CD40, CD40LG, CD55, CD80, CD86, CD8A, EGFR, F3, FGL2, FOXP3, GRK2, GSN, HLA-DQA1, HMGB1,
HSPA5, IDO1, IFNB1, IFNG, IL13, IL1RN, IL21, IL33, KCNA5, MIR146B, MIR21, NRG1, PLAU, PPARG, PPIA, PRKAA2, REG3A, RORC, RPS6, SIRT1, SREBF1, SRF, VCAM1, ZC3H12A
